# Roundabout binding

Organism: Bos taurus
Source: Gene Ontology annotations
Aspect: molecular function
Evidence codes: IBA biological aspect of ancestor; IEA electronic annotation

Binding to Roundabout (ROBO) receptor, a transmembrane receptor.

Genes annotated directly (5):
- MYO9B (myosin IXB): enables, IEA
- RTN4RL1 (reticulon 4 receptor like 1): enables, IBA
- SLIT1 (slit guidance ligand 1): enables, IBA; IEA
- SLIT2 (slit guidance ligand 2): enables, IBA
- TGFB1I1 (transforming growth factor beta 1 induced transcript 1): enables, IEA

Identifier: GO:0048495
Parent terms: is a signaling receptor binding
